# SALL2 (spalt like transcription factor 2)

Organism: Homo sapiens
Source: ChEA3 tissue library, hematopoietic
Content: genes co-expressed with the factor in samples of this tissue

Co-expressed genes (300):
RP11-665E10.3, FCF1P5, CYP2T3P, KAT5, ALOX15B, TSGA10IP, MTATP6P26, EIF4A1P8, CEP85, CD99L2, RP11-762I7.5, TRIM32, AVPR1B, GAS2L1, RPL19P18, PIGZ, KRT8P45, ZNF671, MTCO3P29, GLYATL1B, CNTN5, KRT8P8, PLAG1, DRC11, RPL23AP8,
SPATA6, MCRIP2P1, RPL23AP38, AC003002.4, ZNF585B, CYP2T1P, TXNP3, ALG3, DNAJB12, CRB2, IDSP1, PDCL3P4, ZNRF2P1, ZNF232, RPL12P26, TMEM63A, PLEKHG4B, RP11-188C12.2, RPSAP7, SLC8A3, CALML5, CTD-2015B23.2, AC015977.5, RP11-362A1.2, SIMC1,
SORD, MRPL16, SDR39U1, PPIAP29, GTF2E1, TRIM9, AKR1E2, H3C1, RP11-432M8.18, ZNF337, WDR13, GLB1, CTD-2179L22.1, NPM1P45, RPS2P2, RP11-29H23.7, ZNF7, HOXB5, NPM1P50, KRT8, GUCY2D, TBXAS1, HNRNPKP4, DNAJC14, AIM2,
RPSAP52, VAT1, KRT8P14, MYO5BP1, EIF4A1P4, RPL23AP59, CNTN2, NOA1, CPB2, SNX12, DNAH10, UBOX5, RPL7P53, AC005779.2, ZMYND11, EPHB4, RPL12P15, BIN2P2, CLIP4, GJB7, RPL23AP6, HARS1, RP11-220H4.2, TRBV13, ZNRF2P2,
HSP90B3P, KRT8P24, TMEM186, RP11-293A21.2, FBXW9, PTMAP3, RPS21P4, RPL5P28, CWC25, SARS1, AC013429.4, CLDN15, RP11-8H2.1, AIP, NACAP5, RETREG3, NPM1P48, NPM1P24, ERMARD, RP11-224O19.4, AVP, XRCC1, INTS3, BIN2P1, RPS6KB2,
CHMP2A, NPM1P39, AC002519.6, UBE3AP2, CASTOR1, ATP5MC2, RPS15AP17, RP1-199J3.5, BBLN, KAT14, ALOXE3, RPL23AP77, RP3-455H14.1, NDUFAF3, RP11-108O10.8, CALN1, RPL7P27, CRKL, RPS18P12, RPL36AP33, NOD1, RP1-273G13.1, DUSP15, TSPEAR, AC009474.2,
RPSAP76, DEFB108B, AGRP, BIN1, RP11-452G18.2, RPS10P14, VPS52, TMEM252, DPY19L1P1, HNRNPA1P21, TESPA1, MSTO1, AC068724.1, KIF5A, SINHCAFP2, CIB2, EEF1B2P7, HNRNPKP2, AC006014.8, ANGPTL5, RPSAP46, FRY, GEM, ECEL1P1, FICD,
GSPT2, PTER, RP11-274B21.4, RP11-767C4.1, RP11-420K14.2, RP11-666A8.11, ANKRD33B, FAM131B, RP11-12D5.5, TSLIG3B, PAK5, RPS18, RP11-179D22.1, RPL23AP83, C10orf95, RP11-404P21.8, FAM3B, PTRH2, UTP3, FRG1FP, NPM1P46, NOL12, NISCH, RPS3, RP11-292B8.2,
CLUHP3, BRCC3P1, NDUFB4P11, C8orf44, ZNF358, FMO9P, BEX2, ALG1L10P, RP11-676M6.1, CDK4P1, AC006355.3, AC094019.4, AC093698.1, NPM1P34, EIF4A1P9, SSX5, SIRT7, RP11-362F19.2, RPS12P27, GLRXP3, RP11-157G21.2, PSMC1P4, RP11-435I10.4, GRB2, VPS35P1,
MGLL, ZNF404, ALAS1, AC007279.2, RP3-407E4.4, GSTA4, NIPSNAP3B, EXOC5, CTD-2282P23.1, CTB-102L5.4, RPL23AP74, IGF1R, RP11-261C10.7, TUBB8P2, FASTKD4, TNNI1, AC136616.1, OTUD3, RPS26P15, GPAT3, AP2M1, STAC, EXOSC7, BCORL1, RPL21P106,
CACNA2D2, BCLAF3, AURKAIP1, CTD-2501B8.5, MRPL3P1, HNRNPCP4, KRTCAP3, PSMD4, JAK3, AC055733.1, COPS6, RP11-452D2.2, EIF4EP2, EEF1A1P33, RP11-12A20.6, FAM43A, SLED1, RP11-436H11.1, RPL7AP34, RPL3, RP11-420K14.3, MRPL36, CLYBL, RP11-274B21.3, RP11-10G12.1,
NPM1P41, TMEM69, RP11-632C17__A.1, TACO1, GSTP1, NRIP2, SIN3A, ZSCAN26, AC096664.1, CYP7A1, DRC9, CTD-2017C7.3, EEF1A1P24, RPLP0P7, CALHM1, TJP2, AC007365.4, ZC3H13, DRICH1, MOAP1, AC006116.27, DERA, SLC38A4, BNIP3P1, RAD51B
